cog-1 (Homeobox domain-containing protein)
Caenorhabditis elegans, TFLink, small- and large-scale evidence

Targets (31):
- rab-7 (Ras-related protein Rab-7a)
- tasp-1 (TASPase homolog)
- par-2 (RING-type domain-containing protein)
- plrg-1 (Pleiotropic regulator 1)
- copz-1 (putative coatomer subunit zeta)
- rpl-7A (Large ribosomal subunit protein eL8)
- cyn-4 (Peptidyl-prolyl cis-trans isomerase 4)
- rpl-3 (Large ribosomal subunit protein uL3)
- ears-2 (Nondiscriminating glutamyl-tRNA synthetase EARS2, mitochondrial)
- kbp-4 (KNL (kinetochore null) Binding Protein)
- rpl-37A (Large ribosomal subunit protein eL43)
- hsr-9 (Protein hsr-9)
- spe-48 (UBA domain-containing protein)
- tbc-14 (TBC1 domain family member 15)
- emb-1 (Anaphase-promoting complex subunit emb-1)
- set-21 (SET domain-containing protein)
- his-48 (putative histone H2B 4)
- hsp-1 (Heat shock protein hsp-1)
- nrde-2 (Nuclear exosome regulator NRDE2)
- rpl-35 (Large ribosomal subunit protein uL29)
- his-3 (Histone H2A)
- rab-18 (Ras-related protein Rab-18)
- lin-54 (CRC domain-containing protein;Protein lin-54)
- atad-3 (ATPase family AAA domain-containing protein 3)
- mrps-28 (Mitochondrial Ribosomal Protein, Small)
- prp-19 (Pre-mRNA-processing factor 19)
- mrck-1 (Serine/threonine-protein kinase mrck-1;non-specific serine/threonine protein kinase)
- mex-1 (C3H1-type domain-containing protein)
- rpl-12 (Large ribosomal subunit protein uL11)
- rps-19 (Small ribosomal subunit protein eS19)
- nspc-17 (Nematode Specific Peptide family, group C)
